GO Molecular Function 2018
Organism: Saccharomyces cerevisiae
Source: YeastEnrichr
Each entry lists genes annotated to a Gene Ontology molecular function.

## ribosomal small subunit binding (GO:0043024)
Genes: TIF11, TIF3, RLI1, NAM7, SUI1

## dolichyl-phosphate-mannose-protein mannosyltransferase activity (GO:0004169)
Genes: PMT5, PMT4, PMT6, PMT1, PMT3, PMT2

## organic acid transmembrane transporter activity (GO:0005342)
Genes: YMC1, PDR12, YMC2, TNA1, JEN1

## sulfate transmembrane transporter activity (GO:0015116)
Genes: SUL2, SUL1, DIC1, YPR003C, VSB1, OAC1

## RNA polymerase III type 1 promoter sequence-specific DNA binding (GO:0001002)
Genes: PZF1, TFC8, TFC7, TFC6, TFC4, TFC3, TFC1

## RNA polymerase III type 2 promoter sequence-specific DNA binding (GO:0001003)
Genes: TFC8, TFC7, TFC6, TFC4, TFC3, TFC1

## phosphatidylinositol-3-phosphatase activity (GO:0004438)
Genes: INP53, YMR1, SAC1, INP52, INP51

## phosphatidylinositol-3,5-bisphosphate 5-phosphatase activity (GO:0043813)
Genes: INP53, SAC1, INP52, FIG4, INP51

## Ran GTPase binding (GO:0008536)
Genes: YRB2, LOS1, NTF2, NUP2, YRB1, MOG1

## poly(U) RNA binding (GO:0008266)
Genes: PES4, RRP5, SMX3, MIP6, PUB1, PAB1, RNP1, MPP6

## adenyl-nucleotide exchange factor activity (GO:0000774)
Genes: MGE1, NUP159, LHS1, SSE2, SIL1, FES1, SSE1

## U1 snRNA binding (GO:0030619)
Genes: MUD1, WHI3, WHI4, PRP8, SNP1, MSL1

## DNA clamp loader activity (GO:0003689)
Genes: RFC4, DCC1, RFC5, RFC2, RAD24, RFC3, RFC1

## mannose binding (GO:0005537)
Genes: FLO1, EMP46, FLO10, EMP47, FLO5, UIP5, FLO9

## ferric-chelate reductase activity (GO:0000293)
Genes: FRE1, FRE3, FRE2, FRE5, FRE4, FRE7, FRE6

## four-way junction helicase activity (GO:0009378)
Genes: SGS1, MCM4, RAD5, MCM6, MCM7

## ribose phosphate diphosphokinase activity (GO:0004749)
Genes: PRS3, PRS2, PRS5, PRS4, PRS1

## P-P-bond-hydrolysis-driven protein transmembrane transporter activity (GO:0015450)
Genes: SBH1, SEC61, TOM20, SSS1, SBH2

## U6 snRNA binding (GO:0017070)
Genes: PRP4, NAB6, PRP24, ECM2, MRN1, PRP8, CWC2, LSM4

## U2 snRNA binding (GO:0030620)
Genes: RSE1, LEA1, PRP8, MSL1, CUS2

## glutaminase activity (GO:0004359)
Genes: SNZ2, SNZ3, HIS7, SNZ1, SNO3, SNO1, SNO2, QNS1

## double-stranded DNA 5'-3' exodeoxyribonuclease activity (GO:0051908)
Genes: EXO1, TRM2, YEN1, RAD27, DIN7, MKT1

## protein phosphatase 1 binding (GO:0008157)
Genes: GIP1, GIP4, GIP3, SCD5, YPI1

## oxysterol binding (GO:0008142)
Genes: KES1, OSH6, OSH7, OSH2, OSH3, HES1, SWH1

## protein phosphatase inhibitor activity (GO:0004864)
Genes: SDS22, IGO2, SIS2, YPI1, GLC8, VHS3, IGO1, ZDS1

## 2 iron, 2 sulfur cluster binding (GO:0051537)
Genes: ISU2, ISU1, ISA2, GRX6, DRE2, ISA1, YFH1, MIA40

## protein phosphatase activator activity (GO:0072542)
Genes: SDS22, YPI1, RTS1, RRD1, RRD2, TFG1

## L-tyrosine transmembrane transporter activity (GO:0005302)
Genes: AVT6, AVT7, AVT4, AVT5, AVT3, AVT1

## histone methyltransferase activity (H3-K4 specific) (GO:0042800)
Genes: BRE2, SWD3, SWD2, SWD1, SDC1, SHG1, SET1, SPP1

## lysophosphatidic acid acyltransferase activity (GO:0042171)
Genes: SLC1, LOA1, ICT1, ALE1, TGL5, TGL4

## GDP-dissociation inhibitor activity (GO:0005092)
Genes: ASC1, TIF5, GDI1, PXL1, BFA1, RDI1

## cyclohydrolase activity (GO:0019238)
Genes: HIS4, RIB1, ADE17, ADE16, MIS1, ADE3

## alpha-1,3-mannosyltransferase activity (GO:0000033)
Genes: MNT4, MNN1, ALG3, MNT2, MNT3, ALG2

## single-stranded DNA 5'-3' exodeoxyribonuclease activity (GO:0045145)
Genes: EXO1, YEN1, EXO5, RAD27, DIN7, MKT1

## calcium ion transmembrane transporter activity (GO:0015085)
Genes: YVC1, CCH1, GDT1, MID1, PMR1, PMC1

## RNA polymerase II C-terminal domain phosphoserine binding (GO:1990269)
Genes: CTR9, LEO1, RTF1, CDC73, PAF1

## inorganic cation transmembrane transporter activity (GO:0022890)
Genes: SMF3, SMF1, SMF2, ALR2, ALR1, HOL1

## double-stranded RNA binding (GO:0003725)
Genes: TIF11, DED1, MRPL3, LRP1, MSS116, HNT3, TIF3, RNT1

## thiosulfate sulfurtransferase activity (GO:0004792)
Genes: RDL1, RDL2, TUM1, UBA4, YCH1

## histone methyltransferase activity (GO:0042054)
Genes: HMT1, HSL7, NOP1, SET1, SET2

